Organism: Homo sapiens
Source: Probes & Drugs

Targets (10):
- ABCD3 (ATP binding cassette subfamily D member 3): inhibitor; biochemical pActivity 5.83
- COQ8A (coenzyme Q8A): inhibitor; biochemical pActivity 6.04
- FLT3 (fms related receptor tyrosine kinase 3): inhibitor; biochemical pActivity 6.22
- MAPK14 (mitogen-activated protein kinase 14): inhibitor; biochemical pActivity 5.86
- PDGFRB (platelet derived growth factor receptor beta): inhibitor; biochemical pActivity 5.71
- PI4K2A (phosphatidylinositol 4-kinase type 2 alpha): biochemical pActivity 4.74
- PI4K2B (phosphatidylinositol 4-kinase type 2 beta): biochemical pActivity 4.74
- PI4KA (phosphatidylinositol 4-kinase alpha): biochemical pActivity 4.74
- PI4KB (phosphatidylinositol 4-kinase beta): biochemical pActivity 4.74
- PIK3CD (phosphatidylinositol-4,5-bisphosphate 3-kinase catalytic subunit delta): inhibitor; biochemical pActivity 6.65

Compound: SKF-97236
